Gene set: Idiopathic myopathy
Species: Homo sapiens
Database: Enrichr library Rare Diseases GeneRIF Gene Lists
Set type: genes associated with a disease
Resource: https://www.ncbi.nlm.nih.gov/gene/about-generif

Genes (126):
ABCC6, ABCC8, ACE, ACTA1, ACTN3, ADAMTS13, AIRE, ALOX5, AMPD1, AR, CACNA1S, CAPN3, CASQ1, CAV3, CCL2, CCL21, CD274, CFL2, CKLF, CKM, COMT, CRP, CTC1, CTSG, CXCL10,
CXCL9, CXCR4, DEFB103B, DMPK, DYSF, EPG5, FAM167A, FCGR3A, FHL1, HADHAP1, HLA-A, HLA-B, HLA-C, HLA-DQA1, HLA-DQB1, HLA-DRB1, HLA-F, HLA-G, HMGB1, HSP90AA1, HSPA4, ICAM1, IFNG, IGHG1, IGHG2,
IGKC, IL12A, IL17A, IL1RAPL2, IL4, IL5, IRF5, ITGA4, ITGB2, LAMP2, LILRB1, LMNA, LRRK2, LTB, MMP1, MMP9, MORC3, MT-TL1, MX1, MYH3, MYH7, NFKB1, NFKBIA, NFKBIL1, NOS2,
NOS3, PLCL1, POLG, PRG2, PSMB8, PSMB9, PTGS1, PTGS2, PTPN22, PYY, RELA, RYR1, S100A12, S100A4, S100A8, S100A9, SAE1, SCN4A, SCN5A, SERPINA1, SERPINA6, SLC25A4, SLC2A1, SPARC, SPINK1,
SPP1, STIM1, TEAD1, TGM2, THBS1, TLR2, TLR4, TLR9, TNF, TNFAIP3, TNFRSF4, TNFSF13B, TNFSF4, TNNI3, TNNT2, TNNT3, TPM2, TRIM21, TWNK, TYK2, UBA2, VCAM1, VCP, VEGFA, WWTR1,
YAP1
